Gene list: Congenital chloride diarrhea
Species: Homo sapiens
Database: Enrichr library Rare Diseases GeneRIF ARCHS4 Predictions
Set type: genes associated with a disease
Resource: https://www.ncbi.nlm.nih.gov/gene/about-generif

Genes (200):
CDC42EP5, CDKN2B, CBLC, ATP10B, FCGBP, PTPRH, VILL, CDX2, RASL11A, TMEM54, MTMR11, PPP1R14D, CGN, PRSS8, TUBAL3, CHP2, AHCYL2, ADAMDEC1, SCNN1A, AOC1, MYO1D, TSHR, TJP3, MEP1A, SELENOP,
ETHE1, C9orf152, TMEM238L, FXYD3, SQOR, PLS1, CLDN8, INAVA, ERN2, CTD-2182N23.1, AMN, IGHA2, CLDN7, SUCLG2, JCHAIN, DSC2, NR1I2, PIGR, ADTRP, TFF3, HSD11B2, KRT20, TINAG, SI, ST6GALNAC1,
ARHGEF16, CEACAM5, CLDN3, BTNL8, GNA11, CLCA1, TMEM45B, CYP4F12, SMPDL3A, CDHR2, MUC2, MST1R, TRPM4, CA4, PHGR1, CLDN4, PRR15L, APOBEC1, OLFM4, B3GNT3, UGT2A3, MVP, ENTPD8, CLDN23, CLCA4,
BICDL2, VIPR1, ZG16, MISP, SGPP2, MAOA, MALL, PCK1, ADH1C, RETNLB, FUT3, VSIG2, CDX1, CAPN5, GPR15LG, MUC3A, ATP8B1, BAIAP2L2, HNF4A, MYH14, ST14, SLC39A5, GPA33, CA7, MYO1A,
TRIM31, ENTPD5, PLEKHG6, EPS8L3, KCNQ1, CASP5, SOWAHB, TG, CCDC68, ACSL5, SLC9A3, SLC51B, TPO, GCNT3, LGALS3, VDR, SPINT1, FABP1, CLRN3, TMPRSS2, PRR15, LYPD8, NXPE1, GUCA2A, MAPK13,
EPB41L4B, TFCP2L1, FABP2, GBA3, KLF5, GUCA2B, HNF4G, BEST4, ITLN1, CD2AP, SACK1E, SLC13A2, CNNM4, CTNND1, SRC, COXFA4L3, CCL15-CCL14, RBM47, DSG2, ISX, NHERF4, ANPEP, SLC26A3, LRRC19, HPGD,
CES3, FAM3D, SLC9A2, EHF, MUC13, AQP8, ZC3H12A, TDP2, CEACAM1, MS4A12, MYO7B, SLC26A2, NOX1, BTNL3, LGALS4, TMIGD1, SDCBP2, NXPE4, EPCAM, CES2, MUC17, HEPH, GGT6, CDH1, BCL2L15,
SLC44A4, ACE2, CAPN9, CEACAM7, TRIM15, USH1C, MOGAT2, IL22RA1, CDHR5, SLC17A4, GUCY2C, CDH17, VIL1, INPP5J, TSPAN8, ELF3, B3GALT5, UGT2B17, DHRS11, ARHGEF5, HHLA2, UGT1A10, TSPAN1, POF1B, FOXE1
